# Ntan1

Organism: Mus musculus
Source: miEAA, NPInter mature

microRNAs (2):
mmu-miR-497a-5p, mmu-miR-670-3p
